# actin filament bundle

Organism: Candida dubliniensis CD36
Source: Gene Ontology annotations
Aspect: cellular component
Evidence codes: IEA electronic annotation

An assembly of actin filaments that are on the same axis but may be oriented with the same or opposite polarities and may be packed with different levels of tightness.

Genes annotated directly (1):
- ARC18 (Arc18p): located in, IEA

Further genes annotated to more specific terms (2):
- SAC6 (fimbrin)
- TPM2 (tropomyosin)

Identifier: GO:0032432
Parent terms: is a cellular anatomical structure; part of actin cytoskeleton
Child terms with annotated genes: parallel actin filament bundle (2)
